Organism: Mus musculus
Source: miEAA, NPInter mature

microRNAs (7):
- mmu-miR-670-3p
- mmu-miR-151-3p
- mmu-miR-146a-5p
- mmu-miR-146b-5p
- mmu-miR-7220-3p
- mmu-miR-423-3p
- mmu-miR-6921-5p

microRNA set: NONMMUG018631
